Oral keratinocyte stem cell, Oral mucosa
Homo sapiens, CellMarker 2.0

Cell Ontology: CL:0000034
Papers: Novel method for proliferation of oral keratinocyte stem cells. Journal of periodontal research 2013 (PMID 24329011)
Tissue: Oral mucosa
Condition: normal

Marker genes (2):
- Integrin alpha6beta4: experiment (PMID 24329011)
- TFRC (transferrin receptor): reported as CD71; experiment (PMID 24329011)
